Organism: Homo sapiens
Source: Harmonizome dataset InterPro Predicted Protein Domain Annotations
Set type: protein domain
Association: protein-protein domain associations by sequence similarity to domain signatures
Measurement: association by computational motif search

Genes (33):
ADIPOQ C1QA C1QB C1QC C1QL1 C1QL2 C1QL3 C1QL4 C1QTNF1 C1QTNF12 C1QTNF2 C1QTNF3 C1QTNF4 C1QTNF5 C1QTNF6 C1QTNF7 C1QTNF8 C1QTNF9 C1QTNF9B CAPRIN2 CBLN1 CBLN2 CBLN3 CBLN4 COL10A1
COL8A1 COL8A2 EMILIN1 EMILIN2 ERFE MMRN1 MMRN2 OTOL1

Set: Complement C1q protein
Link: https://www.ebi.ac.uk/interpro/entry/IPR001073
